Gene set: extracellular region
Species: Homo sapiens
Database: Harmonizome dataset GO Cellular Component Annotations 2015
Description: The space external to the outermost structure of a cell. For cells without external protective or external encapsulating structures this refers to space outside of the plasma membrane. This term covers the host cell environment outside an intracellular parasite. (Gene Ontology, GO_0005576)
Link: http://amigo.geneontology.org/amigo/term/GO:0005576
Set type: cellular component

Genes (1298):
A1BG, A2M, AADACL2, ABHD15, ABHD17A, ABHD17B, ABHD18, ABO, ACE, ACE2, ACHE, ACP7, ACR, ACRBP, ACTN1, ACTN2, ACTN4, ADAM12, ADAM23, ADAM28, ADAMDEC1, ADAMTS14, ADAMTS2, ADAMTS3, ADAMTS4,
ADAMTS5, ADAMTSL5, ADCK1, ADCYAP1, ADH7, ADIPOQ, ADM, ADM2, ADM5, ADPGK, AFM, AGER, AGGF1, AGR2, AGR3, AGRN, AGT, AGTR2, AHSG, ALB, ALDOA, ALKAL1, ALKAL2, AMBP, AMH,
AMY2A, ANGPT1, ANGPT2, ANGPT4, ANGPTL4, ANGPTL5, ANGPTL7, ANGPTL8, ANTXR2, ANXA1, AOAH, APCS, APLN, APOA1, APOA2, APOA5, APOB, APOC2, APOC3, APOD, APOE, APOF, APOL1, APOL2, APOL3,
APOL5, APOL6, APOLD1, APP, ARB2A, ARSI, ARSJ, ARSK, ART5, ASGR1, ATG4C, AVP, AZGP1, AZU1, B2M, BAGE, BAGE3, BAGE4, BAGE5, BCAN, BCHE, BDNF, BGN, BLTP2, BMP1,
BMP10, BMP2, BMP4, BMP7, BOLA1, BOLA3, BPIFA1, BPIFA2, BPIFA3, BPIFB1, BPIFB3, BPIFB4, BPIFB6, BPIFC, BRINP2, BRINP3, BRPF3, BSPH1, BTBD17, BTC, BTD, C14orf93, C15orf61, C17orf67, C18orf54,
C1orf54, C1orf56, C1QA, C1QB, C1QC, C1QL1, C1QL2, C1QL3, C1QTNF12, C1QTNF8, C1QTNF9, C1R, C1S, C2, C22orf46P, C2CD2, C2orf66, C2orf69, C3, C4BPA, C4BPB, C5, C6, C7, C8A,
C8B, C8G, C9, CA11, CA6, CABP4, CALCA, CALCB, CALR, CALU, CAPZA1, CAPZA2, CASP1, CBLIF, CBLN1, CCDC126, CCDC134, CCDC3, CCDC70, CCER2, CCK, CCL11, CCL16, CCL17, CCL19,
CCL2, CCL20, CCL21, CCL22, CCL23, CCL25, CCL27, CCL28, CCL3, CCL5, CCL7, CCN2, CD14, CD163, CD163L1, CD164, CD2, CD200R1, CD27, CD300LD-AS1, CD55, CD59, CD5L, CD8A, CD8B,
CDA, CDCP1, CDCP2, CDH1, CDNF, CEACAM16, CELA1, CELA2A, CELA2B, CEMIP, CER1, CETP, CFB, CFC1, CFC1B, CFD, CFH, CFHR2, CFHR4, CFHR5, CFI, CFP, CGA, CGB1, CGREF1,
CHGA, CHGB, CHRDL1, CHST9, CHSY1, CKLF, CLCA2, CLCF1, CLEC11A, CLEC18A, CLEC18B, CLEC18C, CLEC3A, CLEC3B, CLEC4M, CLPS, CLPSL1, CLPSL2, CLU, CLUL1, CMA1, CNDP1, CNPY4, CNTN4, CNTNAP3,
COL10A1, COL11A1, COL11A2, COL12A1, COL13A1, COL14A1, COL15A1, COL16A1, COL17A1, COL18A1, COL19A1, COL1A1, COL1A2, COL20A1, COL21A1, COL22A1, COL24A1, COL25A1, COL26A1, COL27A1, COL28A1, COL2A1, COL3A1, COL4A1, COL4A2,
COL4A3, COL4A4, COL4A5, COL4A6, COL5A1, COL5A2, COL5A3, COL6A1, COL6A2, COL6A3, COL6A5, COL6A6, COL7A1, COL8A1, COL8A2, COL9A1, COL9A2, COL9A3, COLEC10, COLEC11, COMP, CORIN, CP, CPA2, CPA3,
CPA4, CPA5, CPB1, CPN2, CPO, CR1L, CRB1, CREG2, CRH, CRISP3, CRLF2, CRP, CRY2, CSF2, CSF2RA, CSF3R, CSH1, CSHL1, CSN1S1, CSN2, CSPG4, CSPG5, CST3, CST5, CST7,
CST8, CST9, CST9L, CSTL1, CTF1, CTRB2, CTSB, CTSD, CTSG, CTSK, CTSL, CTSS, CTSV, CX3CL1, CXADR, CXCL1, CXCL10, CXCL11, CXCL12, CXCL13, CXCL16, CXCL17, CXCL2, CXCL3, CXCL5,
CXCL6, CXCL8, CXCL9, CYB5D2, DAG1, DAND5, DBH, DCD, DCN, DEAF1, DEFA3, DEFA4, DEFA5, DEFA6, DEFB1, DEFB108B, DEFB110, DEFB112, DEFB113, DEFB114, DEFB115, DEFB116, DEFB118, DEFB119, DEFB121,
DEFB123, DEFB124, DEFB125, DEFB126, DEFB127, DEFB128, DEFB129, DEFB131A, DEFB132, DEFB133, DEFB134, DEFB135, DEFB136, DHRS11, DHRS13, DHRS7C, DIPK2B, DKK1, DKK4, DLL1, DMBT1, DMP1, DNASE1, DNASE1L2, DNASE2B,
DRAXIN, DSC3, DSCAM, DSPP, EDA, EDDM3B, EDEM2, EDN1, EDN2, EDN3, EFEMP1, EFEMP2, EFNA1, EFNA2, EFNA3, EFNA4, EFNA5, EGF, EGFL7, EGFL8, ELANE, ELN, ELSPBP1, EMC10, EMCN,
EMILIN1, EMILIN2, ENDOU, ENHO, ENPP5, ENPP6, EPHA3, EPHB1, EPHB2, EPHB3, EPHB4, EPHB6, EPHX3, EPO, EPOR, ERAP1, ERBB4, EREG, ERFE, ESM1, ESR2, EXOC3-AS1, F10, F11, F12,
F13A1, F13B, F2, F2R, F2RL2, F2RL3, F5, F7, F8, F9, FAM131A, FAM174C, FAM180A, FAM24A, FAM24B, FAM3A, FAM3B, FAM3C, FAM3D, FASLG, FBLN1, FBLN2, FBLN5, FBN1, FBN2,
FCAR, FCMR, FCN1, FCN2, FCN3, FCRLA, FDCSP, FGA, FGB, FGF1, FGF10, FGF11, FGF13, FGF14, FGF16, FGF17, FGF18, FGF19, FGF2, FGF20, FGF21, FGF22, FGF23, FGF3, FGF4,
FGF5, FGF6, FGF7, FGF8, FGF9, FGFBP3, FGFR1, FGFR2, FGFR3, FGFR4, FGG, FIBIN, FLNA, FLT4, FMOD, FN1, FNDC1, FNDC5, FNDC7, FOLR2, FOLR3, FREY1, FSHB, FST, FSTL1,
FSTL3, FSTL4, FSTL5, GABBR1, GAL, GALNT1, GALP, GAS6, GASK1A, GAST, GBP1, GC, GCG, GDF15, GDF5, GDNF, GFER, GFOD1, GH1, GH2, GHR, GHRH, GHRL, GIP, GKN1,
GKN2, GLA, GLB1L, GLB1L2, GLIPR1, GLIPR1L1, GLT1D1, GNRH1, GNRH2, GPC5, GPHA2, GPHB5, GPR15LG, GPX3, GPX6, GPX7, GREM2, GRP, GSN, GUCA2A, GZMA, GZMK, GZMM, HABP2, HABP4,
HAMP, HAPLN1, HBB, HBEGF, HCRT, HEBP1, HEG1, HGF, HGFAC, HHIP, HHIPL1, HHIPL2, HHLA1, HMGB1, HP, HPR, HPSE, HPX, HRG, HSD11B1L, HSD17B11, HSD17B13, HSP90AA1, HSP90B1, HSPG2,
HSPH1, HTN1, HTN3, HTRA3, HTRA4, HYAL3, HYOU1, IAPP, IBSP, ICOS, IFI30, IFNA10, IFNA14, IFNA16, IFNA17, IFNA2, IFNA21, IFNA4, IFNA5, IFNA6, IFNA7, IFNA8, IFNAR2, IFNB1, IFNG,
IFNK, IFNL1, IGF1, IGF2, IGFALS, IGFBP1, IGFBP2, IGFBP3, IGFBP4, IGFBP5, IGFBP6, IGFBP7, IGFBPL1, IGFL2, IGFL3, IGIP, IGLON5, IGSF1, IGSF10, IGSF21, IL11, IL13, IL15, IL17F, IL17RA,
IL17RB, IL17RE, IL18, IL18BP, IL19, IL1A, IL1B, IL1R1, IL1R2, IL1RAP, IL2, IL20, IL22, IL3, IL33R, IL36A, IL36B, IL37, IL40, IL4I1, IL5, IL6, IL6R, IL6ST, IL7,
IL7R, INHA, INHBA, INHBB, INHBC, INS, INS-IGF2, INSL3, INSL5, INSL6, IRX2-DT, ISG15, ISM1, ISM2, ITGBL1, ITIH1, ITIH2, ITIH3, ITIH4, ITIH5, ITIH6, ITLN2, ITM2B, IZUMO4, JAG1,
JCHAIN, KARS1, KCNJ5-AS1, KCP, KDR, KERA, KIRREL3, KISS1, KITLG, KL, KLK10, KLK13, KLK15, KLK2, KLK3, KLK4, KLK6, KLK7, KLK9, KLKB1, KNG1, KRTDAP, LACRT, LAIR2, LAMA1,
LAMA2, LAMA3, LAMA4, LAMA5, LAMB1, LAMB2, LAMB3, LAMC1, LAMC2, LAMC3, LBP, LCAT, LCN1, LCN10, LCN12, LCN15, LCN2, LCN6, LCN8, LCN9, LEAP2, LEFTY2, LEP, LEPR, LFNG,
LGI1, LGI2, LGI3, LHB, LILRA2, LILRA3, LILRB1, LINC02873, LINC03122, LIPF, LIPI, LIPK, LIPM, LIPN, LNPEP, LOC101930072, LOX, LOXL1, LOXL3, LPL, LRCH3, LRCOL1, LRG1, LRP6, LRP8,
LRPAP1, LRSAM1, LTBP1, LTBP3, LTBP4, LTF, LUM, LUZP2, LY6G5B, LY6G5C, LY6K, LYG1, LYG2, LYPD6, LYZ, LYZL1, LYZL2, LYZL4, LYZL6, MAP2K2, MAPK15, MASP1, MASP2, MATN1, MATN3,
MATN4, MBL2, MDK, MEGF6, MET, METTL24, MFAP1, MFAP2, MFAP3, MFAP4, MFAP5, MFGE8, MGAT4D, MIA2, MIF, MLN, MMP1, MMP10, MMP11, MMP12, MMP13, MMP19, MMP2, MMP20, MMP21,
MMP3, MMP7, MMP8, MMP9, MMRN1, MR1, MST1L, MTRNR2L1, MTRNR2L10, MTRNR2L2, MTRNR2L3, MTRNR2L4, MTRNR2L5, MTRNR2L6, MTRNR2L7, MTRNR2L8, MTRNR2L9, MUC15, MUC17, MUC20, MUC6, MUCL1, MZB1, NAXE, NCAN,
NDFIP1, NDNF, NECTIN1, NELL1, NELL2, NETO1, NGF, NGFR, NGRN, NID1, NID2, NMB, NMS, NMU, NOG, NOTCH1, NOTCH2, NOTCH3, NOTCH4, NOTUM, NPB, NPC1, NPFF, NPNT, NPPA,
NPPB, NPS, NPTX2, NPVF, NPW, NPY, NRG1, NRG2, NRG3, NRG4, NRP2, NRTN, NTF3, NTF4, NTN1, NTN5, NTS, NXPE1, NXPE3, NXPH1, NXPH2, NXPH3, NXPH4, OAS1, OBP2A,
OBP2B, OC90, ODAM, ODAPH, OGN, OLFM2, OLFML1, OLFML2A, OLFML2B, OLFML3, OMD, OOSP2, OPRPN, ORM1, OTOL1, OTOR, OTOS, OVCH1, OVGP1, OXT, P4HB, PAEP, PAMR1, PAPPA, PAPPA2,
PATE1, PATE3, PCDHA1, PCDHA10, PCDHA6, PCYOX1L, PDGFA, PDGFB, PDGFC, PDGFD, PDGFRL, PDYN, PDZD11, PDZD2, PENK, PF4, PGF, PGLYRP1, PGLYRP3, PGLYRP4, PINLYP, PKD1L1-AS1, PKDCC, PLA2G10, PLA2G12A,
PLA2G12B, PLA2G1B, PLA2G2A, PLA2G2D, PLA2G2E, PLA2G2F, PLA2G3, PLA2G5, PLA2G7, PLA2R1, PLAC1, PLAC9, PLAT, PLAU, PLEK, PLG, PLIN2, PLTP, PLXDC1, PLXNB1, PMCH, PMEL, PNLIP, PNLIPRP1, PNLIPRP2,
PNLIPRP3, PNOC, POMC, PON1, PON2, PPBP, PPIA, PPT1, PPY, PRADC1, PRAP1, PRB1, PRB4, PRELP, PRF1, PRG2, PRL, PRLH, PRLR, PROC, PROCR, PROK1, PROK2, PROS1, PRRG1,
PRRG2, PRRG3, PRRG4, PRSS1, PRSS12, PRSS2, PRSS22, PRSS27, PRSS3, PRSS35, PRSS37, PRSS38, PRSS42P, PRSS48, PRSS53, PRSS54, PRSS57, PRSS58, PRSS8, PSAP, PSAPL1, PSG1, PSG11, PSG2, PSG3,
PSG5, PSG6, PSG7, PSG8, PSG9, PSORS1C2, PTEN, PTGDS, PTGFR, PTH, PTH2, PTHLH, PTX3, PTX4, PYCARD, PYY, QRFP, QSOX2, R3HDML, RAET1E, RAET1G, RARRES2, RBP3, RBP4, REG3G,
REG4, REN, RESP18, RETNLB, RFNG, RLN1, RLN2, RLN3, RNASE10, RNASE11, RNASE12, RNASE13, RNASE2, RNASE3, RNASE4, RNASE6, RNASE7, RNASE8, RNASE9, RNASET2, RNPEP, RSPO1, RSPO2, RSPO3, RSPO4,
RSPRY1, RTBDN, S100A12, S100A7, S100A8, S100A9, S100B, S1PR3, SAA1, SAA4, SAMD1, SCG3, SCG5, SCGB1D4, SCGB2B2, SCGB3A2, SCGN, SCN1B, SCT, SCUBE2, SCUBE3, SELENOP, SEMA3A, SEMA3D, SEMA3E,
SEMG1, SERPINA1, SERPINA3, SERPINA5, SERPINA7, SERPINB2, SERPINC1, SERPIND1, SERPINE1, SERPINE2, SERPINF1, SERPINF2, SERPING1, SFRP1, SFTA2, SFTA3, SFTPA1, SFTPA2, SFTPD, SHBG, SHH, SIGLEC1, SIGLEC10, SIGLEC6, SIRPD,
SLIT2, SLURP1, SMIM29, SMIM43, SMR3A, SNCA, SOD1, SOD3, SOFU1, SOST, SPACA3, SPACA7, SPAG11B, SPARC, SPATA20, SPATA6, SPINK13, SPINK14, SPINK2, SPINK4, SPINK5, SPINK6, SPINK7, SPINK8, SPINK9,
SPINT1, SPINT2, SPINT3, SPINT4, SPMIP8, SPP1, SPRING1, SRGN, SST, ST3GAL2, ST3GAL3, STATH, STMP1, STX1A, SUSD4, SVEP1, TAC1, TAC3, TAC4, TAFA1, TAFA3, TAFA4, TAFA5, TCN1, TCN2,
TEK, TENM1, TF, TFF3, TFPI, TFRC, TG, TGFB1, TGFB2, TGFB3, TGFBI, THBS1, THBS2, THBS3, THBS4, THEM6, THSD1, TIMP1, TIMP2, TINAGL1, TLL1, TLL2, TLN1, TLR9, TMEFF2,
TMEM25, TMPRSS11A, TMPRSS11D, TMPRSS11E, TMPRSS11F, TMSB4X, TNC, TNF, TNFRSF11B, TNFRSF18, TNFRSF1A, TNFRSF1B, TNFRSF25, TNFSF10, TNFSF11, TNR, TPSAB1, TPSD1, TREM1, TREM2, TREML4, TRH, TSHB, TSPEAR, TTN,
TTR, TUB, TUBA4A, TUFT1, TULP1, TULP2, TULP3, TXLNA, UACA, UCN, UCN2, UQCC6, UTS2, UTS2B, VCAN, VCL, VEGFA, VEGFB, VEGFC, VEGFD, VIP, VSTM2A, VSTM4, VTN, VWA3A,
VWA5B1, VWA7, VWA8, VWCE, VWDE, VWF, WDR1, WFDC10A, WFDC10B, WFDC11, WFDC12, WFDC13, WFDC3, WFDC5, WFDC8, WFDC9, WFIKKN1, WFIKKN2, WIF1, WNT1, WNT10A, WNT10B, WNT11, WNT16, WNT2,
WNT2B, WNT3, WNT3A, WNT4, WNT5A, WNT5B, WNT6, WNT7A, WNT7B, WNT8A, WNT8B, WNT9A, WNT9B, XCL1, XCL2, XYLT1, ZNF22-AS1, ZP1, ZP2, ZP3, ZP4, ZPBP, ZPBP2
